Organism: Macaca mulatta
Source: Gene Ontology annotations
Aspect: biological process
Evidence codes: ISS sequence or structural similarity

Genes annotated directly (1):
- SOX9 (SRY-box transcription factor 9): involved in, ISS

GO term: metanephric nephron tubule formation
The developmental process pertaining to the initial formation of a metanephric nephron tubule from unspecified parts. A metanephric nephron tubule is an epithelial tube that is part of a nephron in the metanephros.
Identifier: GO:0072289
Parent terms: is a nephron tubule formation; is a metanephric tubule formation; part of metanephric nephron tubule morphogenesis
